JUN 26020271 ChIP-Seq SMOOTH MUSCLE Human
Homo sapiens, Enrichr library ChEA 2022

Study: PMID:26020271
Set type: target genes near binding peaks of a transcription factor in ChIP experiments
Resource: https://maayanlab.cloud/chea3/

Genes (1587):
ABCC12, ABCC2, ABCG1, ABHD10, ABHD2, ABL2, ABR, ABTB2, ACAD9, ACBD6, ACKR5, ACLY, ACO1, ACP6, ACSS1, ACSS3, ACTL8, ACTL9, ACTR1B, ACTR3, ADAM12, ADAM17, ADAM9, ADAMTS1, ADAMTSL3,
ADM, ADNP2, ADORA2B, AEN, AFF1, AGAP5, AGAP6, AGFG2, AHCY, AHI1, AHNAK2, AIM2, AKAP13, AKIRIN2, AKR1B1, AKR1B10, AKR1C1, ALCAM, ALDH2, ALKBH8, ALOX5AP, AMBRA1, AMHR2, AMN1, ANAPC10,
ANGPT2, ANGPTL1, ANGPTL4, ANKFY1, ANKIB1, ANKK1, ANKRD13A, ANKRD33, ANKRD44, ANKRD52, ANTXR1, ANTXR2, ANXA1, ANXA10, ANXA2, ANXA3, ANXA5, ANXA8L1, AP1AR, AP2S1, AP3M2, APAF1, APLNR, APOBEC3B, APOL5,
APTX, AQP11, ARF6, ARFGAP1, ARG2, ARGLU1, ARHGAP12, ARHGAP23, ARHGAP6, ARID3B, ARIH1, ARL14, ARL2BP, ARMCX4, ARSI, ART4, ARTN, ASAH2, ASB1, ASB2, ASB5, ASCC2, ASH1L, ASXL1, ATF3,
ATG16L1, ATG2B, ATG5, ATN1, ATP10D, ATP1A1, ATP2A3, ATP8B3, ATP8B4, ATP9B, ATXN1, ATXN2, AVL9, AXIN2, AXL, B3GALNT2, B3GNT5, B4GALNT2, B4GALT5, B4GALT6, BACH2, BATF3, BAZ2B, BBS10, BBS12,
BCAT2, BCL10, BCL2L10, BCL9, BDKRB1, BDP1, BEND6, BEST3, BFSP1, BHLHE40, BIRC2, BLK, BLOC1S1, BNC1, BNIP2, BRAF, BRCA2, BRD10, BRD2, BRD4, BRWD3, BST1, BTG1, BTG3, BTN3A2,
BTRC, BUB1B, BZW2, C1GALT1, C1QTNF9, C5AR1, C6, CA12, CA6, CABLES1, CACNA1I, CACNA2D1, CACNG4, CACYBP, CALM1, CAMK1D, CAMK2N1, CAMKK1, CAMTA1, CAPN10, CAPN2, CAPNS1, CARD10, CARD8, CBL,
CCDC127, CCDC30, CCDC54, CCDC57, CCDC70, CCDC80, CCDC83, CCDC9, CCK, CCL11, CCL7, CCNY, CCR4, CCR9, CD109, CD163L1, CD200, CD274, CD276, CD58, CD70, CD84, CD96, CD99, CDC42,
CDC42BPG, CDC42EP3, CDC6, CDC73, CDCP1, CDH13, CDH17, CDK3, CDK5R2, CDK5RAP2, CDK7, CDKN2AIP, CFAP144, CHCHD7, CHMP1B, CHMP4B, CHMP6, CHRNA6, CHRNA9, CHST2, CHST3, CIMAP1C, CIRBP, CITED4, CLDN16,
CLDN19, CLDN22, CLDN25, CLDN4, CLDN8, CLEC14A, CLEC17A, CLEC3B, CLIC1, CLIP2, CLIP4, CLN8, CLPB, CLTB, CLU, CMIP, CMTM1, CMTM3, CMTM8, CMYA5, CNDP2, CNN1, CNTF, CNTN6, CNTROB,
COG1, COG5, COG7, COL12A1, COL16A1, COL17A1, COL19A1, COL1A1, COL24A1, COL5A1, COL6A1, COL6A2, COL7A1, COMMD3, COPS8, CORT, COTL1, COX7A2L, CPB2, CPEB2, CPNE7, CPNE9, CRBN, CRCT1, CREB3L3,
CREB5, CREG2, CRKL, CRTC1, CRTC3, CRYAA, CRYBB1, CRYBG3, CRYL1, CSDC2, CSF1, CSNK1D, CSNK2A1, CSPG4, CST1, CST4, CSTL1, CTAGE1, CTBS, CTDSPL2, CTNNAL1, CTNNBL1, CTRL, CTSB, CTSD,
CTSK, CTTN, CTTNBP2NL, CUL2, CUL4B, CWC22, CWH43, CXCL2, CXCL3, CXCR3, CXXC5, CYB561, CYB5D2, CYB5R4, CYCS, CYP24A1, DAGLB, DCAF4L2, DCP1B, DCP2, DDX1, DDX10, DDX47, DDX52, DDX60L,
DEFB134, DEGS1, DGKD, DGUOK, DHCR24, DHDDS, DHRS12, DHRS13, DHX32, DISC1, DKK1, DKK3, DLST, DNAAF19, DNAJB1, DNAJB13, DNAJB2, DNAJB5, DNAJC13, DNAJC21, DNAJC7, DNAL1, DNM3, DNMBP, DOCK2,
DOCK5, DOK1, DOK5, DOT1L, DPP4, DPYD, DPYSL2, DRC8, DRP2, DSG2, DSG3, DTYMK, DUSP1, DUSP12, DUSP16, DUSP2, DUSP21, DUSP5, DUSP8, DVL1, DYNC1H1, DYNLT1, DYTN, E2F7, ECSIT,
EDIL3, EDN2, EFEMP1, EGR2, EHD3, EI24, EIF2AK4, EIF2S1, EIF4E, EIF6, ELF1, ELFN2, ELK3, EML6, EMP1, EMP2, EMP3, ENAM, ENC1, ENO1, ENSA, ENTPD8, EPC2, EPHA2, EPN1,
EPSTI1, ERAP2, ERCC2, ERCC6, ERMN, ERMP1, ERN1, ESYT1, ESYT2, ETAA1, ETS1, ETS2, ETV1, ETV7, EXOC1, EXOSC9, EXT1, F2, F2RL1, F3, FADD, FADS1, FAM110B, FAM131C, FAM133B,
FAM163A, FAM170B, FAM171B, FAM193B, FANK1, FAP, FAR1, FBXL20, FBXL3, FBXO15, FBXO32, FBXO46, FBXO5, FBXO7, FBXW8, FCHSD1, FCRLB, FER, FER1L6, FGF1, FGF2, FGF7, FGFBP3, FHAD1, FHL2,
FILIP1, FILIP1L, FJX1, FKBP11, FLNC, FLT1, FNBP1, FNDC7, FNTB, FOSB, FOXN3, FOXO3, FOXQ1, FOXS1, FPGS, FPR3, FRK, FSHB, FTCD, FTL, FUBP1, FXYD2, FYCO1, FZD2, FZD8,
FZR1, GABARAPL1, GABRE, GADD45A, GADD45G, GAL, GALNT12, GAS2L3, GAS6, GBE1, GBP2, GCLM, GDPD4, GEM, GFM2, GIGYF1, GIP, GIPC3, GJA3, GJC1, GJD4, GK, GLG1, GLIPR1L2, GLIS1,
GLRB, GLRX5, GLS, GLYATL2, GLYCTK, GMCL1, GMPR, GNA15, GNAS, GNAT2, GNAT3, GNG11, GNG2, GNGT1, GNLY, GNPDA1, GOLGA5, GOLGA6L10, GOLGA7B, GOLM1, GPC1, GPD2, GPIHBP1, GPN1, GPR150,
GPR176, GPR183, GPR3, GPRC5A, GPRC6A, GRIN3B, GRK5, GRSF1, GSG1, GSN, GSPT1, GSTM5, GSTO1, GTF2IRD1, GTF2IRD2, GTF3C3, GTF3C6, GTPBP1, GTPBP4, GTSF1L, GXYLT2, HAO1, HAUS5, HBE1, HBP1,
HCG22, HCLS1, HECA, HEG1, HEPHL1, HES4, HEXB, HEXIM1, HGS, HIBADH, HIF3A, HINT3, HIP1R, HIPK1, HIVEP3, HK2, HLA-E, HLCS, HMCN1, HMGA1, HMGB2, HMMR, HMOX1, HMOX2, HNF4A,
HNRNPA0, HNRNPC, HOOK2, HORMAD2, HPD, HPS1, HPS4, HS6ST3, HSD17B8, HSF2BP, HSP90AB1, HSPA5, HSPB1, HSPB8, HSPH1, HTATIP2, HTR1B, HTR2A, HTR3E, HTR7, HTRA1, ID1, IDI2, IER5L, IFFO2,
IFI27, IFNB1, IFNGR1, IFRD1, IFT57, IGF1, IGF2R, IGFBP3, IGFN1, IGSF11, IL13RA1, IL15, IL18, IL1R1, IL22, IL22RA1, IL23R, IL24, IL31RA, IL38, IL4R, IL6R, IL6ST, IL7R, INA,
INF2, ING4, INHBA, INPP5D, INSIG1, INTS10, INTS3, INTS7, IQCE, IQUB, IRAK2, IRGC, ISG20, ISLR, ITGA11, ITGA6, ITGAE, ITGAV, ITGB3, ITGB5, ITGBL1, ITPRIP, ITPRIPL2, JAGN1, JOSD1,
JOSD2, KANK1, KAT2B, KATNAL2, KATNB1, KBTBD3, KBTBD8, KCNB1, KCNC1, KCNE4, KCNG1, KCNG4, KCNJ15, KCNJ6, KCNJ8, KCNN4, KCTD19, KCTD20, KCTD4, KCTD7, KDM6B, KGD4, KIAA0586, KIAA1217, KIAA1755,
KIF13A, KIF13B, KIF2A, KIFAP3, KIRREL3, KLC1, KLF2, KLF4, KLF6, KLHDC7B, KLHL2, KLHL21, KLHL38, KLHL4, KLK4, KRABD3, KRAS, KRT12, KRT23, KRT28, KRT31, KRT38, KRT7, KRT79, KRT83,
KRTAP2-4, KRTAP21-3, KRTAP4-12, KRTAP4-9, KY, KYNU, LACTB, LAMC1, LAPTM4A, LAS1L, LCA5, LCN15, LDHAL6B, LDLR, LDLRAD2, LEFTY2, LEKR1, LETMD1, LFNG, LHX1, LIAS, LIG4, LIM2, LIMK1, LIMK2,
LIMS3, LIPC, LIPH, LLGL1, LMBR1, LMCD1, LMNA, LMO1, LMO4, LMOD2, LNX1, LOC728392, LOC728743, LOXL2, LPAR1, LPAR6, LPCAT1, LPIN2, LRFN3, LRP4, LRRC37A, LRRC8A, LRRFIP1, LRRTM2, LRTOMT,
LSAMP, LSM4, LTA4H, LTB4R, LTBP2, LY6K, LYPD1, LYSMD2, LYZL2, MAFF, MAFK, MAGEA4, MAGI3, MALL, MANBAL, MAP1B, MAP2K3, MAP3K14, MAP4, MAP4K3, MAPK10, MAPK6, MAPKAPK5, MAPRE2, MAST1,
MAST2, MASTL, MAVS, MB, MBIP, MBP, MCCC2, MCL1, ME2, MED20, MEPE, METRNL, METTL8, MFSD6L, MGAT5B, MGST2, MICALL1, MIF, MKKS, MKS1, MLANA, MLF1, MMP13, MMP2, MMP3,
MOCOS, MON1A, MORN3, MOSPD2, MPL, MPP1, MPP4, MPP7, MPV17, MPZL3, MRPL48, MRPL9, MRPS10, MRPS16, MRPS18A, MRPS24, MSC, MT2A, MTF1, MTHFR, MTM1, MTMR1, MTMR11, MTMR9, MTUS2,
MUC20, MXD1, MXI1, MYADM, MYC, MYCT1, MYH13, MYL12A, MYL12B, MYL6, MYLIP, MYLK2, MYO18B, MYO19, MYO1B, MYO1E, MYO7A, MYO9B, MYOG, NAA16, NAA25, NAA30, NAB1, NANOS3, NAPSA,
NAT2, NAV2, NBEAL1, NBPF1, NBPF10, NBPF3, NCAPH, NCBP1, NCF1, NCK2, NCKAP5, NDC80, NDRG1, NDRG4, NDST1, NDUFS8, NDUFV2, NEDD4, NEIL2, NEK1, NEK9, NF1, NFIL3, NGFR, NHLH2,
NHS, NIPA1, NIPAL3, NIPAL4, NLRC5, NLRX1, NMD3, NME1-NME2, NOC3L, NOD1, NOL9, NPAS4, NPB, NPC1L1, NPEPPS, NPFF, NPR2, NPS, NQO2, NR0B2, NR1D1, NR1D2, NR2F2, NRG1, NRIP3,
NSD1, NSFL1C, NSMCE1, NT5C, NT5E, NUBP1, NUCB2, NUCKS1, NUDT18, NUP153, NUP93, NXT2, OAF, OBP2A, OBP2B, OCIAD1, OCIAD2, OCLN, OGT, OLA1, OLIG2, OMD, OR10S1, OR10W1, OR1K1,
OR1L8, OR2W3, OR4E2, OR4F6, OR4K5, OR51A2, OR52H1, OR52K1, OR6A2, OR7A17, OR7A5, OR7D2, ORMDL1, ORMDL3, OSBPL7, OSGIN2, OSR1, OTUD3, OTUD7B, OXCT1, PADI3, PAFAH1B2, PAK1, PAM, PANX1,
PAPPA, PARD6B, PARP15, PARP16, PARP2, PARP4, PAWR, PBRM1, PC, PCNT, PCOLCE2, PCSK5, PCSK6, PDCD6IP, PDE4A, PDE4DIP, PDE8A, PDIA5, PDK1, PDK2, PDLIM5, PDSS1, PDZD2, PEX13, PEX6,
PFDN1, PFDN2, PFKP, PFN1, PGAP1, PGAP2, PGLS, PGM2L1, PGM3, PHACTR4, PHC3, PHLDA1, PHLDA3, PHLDB2, PI15, PI4K2A, PIGP, PIGY, PIK3CB, PIM3, PIN1, PIP5K1A, PIP5KL1, PIWIL4, PJA2,
PKD1L1, PKIA, PKP3, PKP4, PLA2G12A, PLA2G2D, PLA2G4A, PLA2G4C, PLAGL1, PLAT, PLCD1, PLCD3, PLCXD1, PLD1, PLEC, PLEK2, PLEKHA1, PLEKHA2, PLEKHF1, PLEKHG6, PLEKHG7, PLEKHM1, PLEKHM3, PLSCR1, PLSCR2,
PLSCR4, PLTP, PMEPA1, PNLIPRP1, PNPLA5, PNPLA8, PNPO, PNRC1, POLD4, POLM, POLR2E, POLR2J2, POLR2J3, POLR3A, POLR3GL, PON3, PORCN, POTEB, POTEC, POTED, PPFIA4, PPL, PPM1A, PPM1F, PPP1R15A,
PPP1R15B, PPP1R3B, PPP2CA, PPP2CB, PPP2R5A, PPRC1, PPTC7, PRB1, PRC1, PRDM4, PRELID2, PREX1, PRKAR2B, PRLHR, PROC, PROM2, PRPS1L1, PRPSAP2, PRR16, PRR7, PRSS3, PRTFDC1, PSAP, PSCA, PSG11,
PSMA5, PSME4, PSTK, PTCD2, PTGER2, PTGER4, PTGES, PTGR1, PTHLH, PTP4A1, PTPDC1, PTPN1, PTPN14, PTPRA, PTPRB, PTPRH, PTPRK, PTPRM, PTPRO, PURB, PXK, PYGB, PYGL, QTGAL, R3HCC1,
RAB11B, RAB11FIP1, RAB12, RAB13, RAB27A, RAB31, RAB42, RAC1, RAD17, RAD23A, RAD23B, RAE1, RAI14, RALB, RALGDS, RANBP6, RANGAP1, RAP1GAP, RAPGEF1, RAPGEF4, RAPGEF6, RASA2, RASA4, RASAL2, RASEF,
RASSF8, RBBP7, RBM47, RBP1, RBPJ, RCAN1, RCBTB1, RECK, RERE, REV3L, RFX1, RFXAP, RGS17, RGS20, RHBDL3, RHCG, RHOB, RHOBTB2, RHOBTB3, RHOQ, RIC8B, RIMBP3C, RIN1, RIN3, RIPK1,
RNASE10, RNF10, RNF114, RNF122, RNF168, RNF169, RNF185, RNF216, RNF34, RNF44, RNPC3, RNPS1, ROBO4, RPAIN, RPE65, RPGRIP1L, RPL24, RPLP0, RPN2, RPP14, RPRD1B, RPS29, RRP7A, RSBN1, RSRC2,
RTN4, RUNDC3B, RUNX1, RUNX2, RUVBL1, RWDD1, RYR3, S100A11, S100A16, S100A2, S100A6, SAAL1, SACK1C, SACS, SAMD9L, SBSN, SCAP, SCD5, SCG2, SCGB2A2, SCMH1, SCN4A, SCNN1A, SDC3, SDC4,
SDCBP, SDCBP2, SDCCAG8, SEC22B, SEC31B, SEPSECS, SERINC2, SERP1, SERP2, SERPINA3, SERPINB1, SERPINB2, SERPINB6, SERPIND1, SERPINE1, SERPINH1, SERTAD2, SFN, SFTPB, SFXN5, SGIP1, SH2B3, SH3BGRL3, SH3BP5, SH3BP5L,
SH3D19, SH3PXD2A, SH3RF2, SH3RF3, SH3TC1, SHC3, SHC4, SHISA4, SHISA7, SHROOM4, SIPA1L2, SIRPD, SLA, SLAIN2, SLAMF9, SLC12A2, SLC15A5, SLC16A14, SLC16A4, SLC19A2, SLC1A5, SLC20A1, SLC25A36, SLC25A45, SLC27A1,
SLC2A1, SLC2A14, SLC2A9, SLC30A1, SLC30A3, SLC35D1, SLC35E3, SLC35E4, SLC36A1, SLC38A12, SLC43A3, SLC48A1, SLC4A4, SLC5A11, SLC7A11, SLC7A14, SLC7A2, SLC8A1, SLC9A1, SLC9D1, SLCO2B1, SLFN11, SLFN12, SLFN5, SLN,
SMAD2, SMAD5, SMAD7, SMAGP, SMAP1, SMC3, SMCHD1, SMOX, SMS, SMURF2, SMYD3, SNAI2, SNAP23, SNED1, SNN, SNRPE, SNX27, SNX7, SOCS6, SOD2, SON, SOST, SOX10, SOX13, SP1,
SPAG4, SPAG7, SPARC, SPATA2L, SPDYA, SPHK1, SPOCK1, SPRED2, SPRN, SPRR1B, SPRR2E, SPSB1, SPTBN5, SRD5A3, SRP14, SSH1, SSTR1, ST14, ST3GAL4, ST6GALNAC4, STARD10, STARD3, STARD3NL, STARD5, STBD1,
STK31, STK32C, STK33, STK38L, STK4, STK40, STON2, STRADB, STRN3, STX12, STX18, STX1A, STXBP5, SUCNR1, SULT1A3, SUMF2, SUN1, SYCE1L, SYF2, SYNRG, SYT10, SYT12, SYT13, SYTL2, TAC1,
TAF1A, TAGLN2, TANC2, TANK, TAOK3, TAS2R41, TAS2R60, TBC1D15, TBC1D19, TBC1D25, TBKBP1, TBPL2, TCF23, TCP10L, TCP11L2, TCTN2, TDP1, TDRD7, TEAD1, TECTB, TEKT3, TEP1, TET2, TFAP2E, TFB1M,
TFPI, TGFBR2, TGM4, THAP4, THAP9, THEM4, THEM5, THOC6, THY1, TIAM2, TIMP2, TIMP4, TIPE3, TIPRL, TLE6, TLR2, TM4SF1, TM4SF18, TM4SF5, TMC1, TMC7, TMCO5A, TMEM100, TMEM114, TMEM116,
TMEM119, TMEM120B, TMEM127, TMEM158, TMEM163, TMEM18, TMEM200A, TMEM212, TMEM38B, TMEM45B, TMEM87B, TMPRSS12, TMPRSS9, TMSB10, TMTC1, TMTC4, TNC, TNFAIP2, TNFAIP3, TNFRSF10A, TNFRSF10B, TNFRSF10C, TNFRSF11A, TNFRSF12A, TNFRSF18,
TNFRSF1A, TNFRSF1B, TNFRSF6B, TNFSF14, TNFSF18, TNFSF9, TNKS2, TNRC6B, TNXB, TOM1, TOMM7, TP53BP2, TP53INP2, TPM4, TPO, TRAF3IP3, TRAF6, TRDMT1, TRIB1, TRIB2, TRIB3, TRIL, TRIM10, TRIM2, TRIM27,
TRIM45, TRIM54, TRIM55, TRIM56, TRIM66, TRIM69, TRIP6, TRNT1, TRPC7, TRPM1, TRPV1, TRUB1, TRUB2, TSKS, TSPAN14, TSPAN15, TSPAN18, TSPAN5, TSPAN8, TTC1, TTC23L, TTC39A, TTC9B, TTLL1, TTLL10,
TUBA1A, TUBB6, TUBG2, TULP4, TXNDC15, TXNDC2, TXNDC8, TYMS, TYW3, UBAP1, UBAP2L, UBC, UBE2S, UBE2V1, UBN2, UBQLN1, UGT2B10, UMPS, UPP1, UQCRC1, UQCRHL, USE1, USP12, USP22, USP33,
USP36, USP46, USP53, USP9X, UST, VAMP5, VAT1L, VAV2, VEGFC, VGLL4, VIM, VIT, VPS37B, VPS52, VRK2, VSIG1, VTI1A, VTI1B, VWA5B1, VWCE, WBP4, WDFY3, WDR35, WEE1, WFDC3,
WNT7B, WNT9A, WSCD1, WTIP, WWTR1, XKR6, XPC, XPO1, XRCC6, XRRA1, XYLB, YAP1, YIPF6, YKT6, YTHDC2, YWHAG, YWHAQ, ZBED3, ZBTB12, ZBTB38, ZBTB39, ZBTB43, ZC3H12A, ZC3H12C, ZC3H4,
ZC3HAV1, ZC3HAV1L, ZCCHC17, ZCCHC24, ZCCHC7, ZDHHC3, ZFAND2A, ZFAND3, ZFP36L1, ZHX2, ZMAT3, ZMIZ2, ZNF121, ZNF212, ZNF251, ZNF267, ZNF280D, ZNF395, ZNF410, ZNF44, ZNF496, ZNF511, ZNF512, ZNF543, ZNF593,
ZNF594, ZNF655, ZNF674, ZNF701, ZNF710, ZNF718, ZNF774, ZNF775, ZNF821, ZP1, ZSCAN20, ZXDB
